Organism: Homo sapiens
Source: GenCC gene-disease validity submissions

Genes (1):
- KIF5C (kinesin family member 5C): moderate (autosomal dominant, ClinGen) PMID:23603762 PMID:24812067; strong (autosomal dominant, Labcorp Genetics (formerly Invitae)) PMID:23033978 PMID:23603762; strong (autosomal dominant, G2P) PMID:23603762; strong (autosomal dominant, PanelApp Australia) PMID:23033978 PMID:23603762

Disease: complex cortical dysplasia with other brain malformations 2
Identifier: MONDO:0014116
